Organism: Xenopus laevis
Source: Gene Ontology annotations
Aspect: molecular function
Evidence codes: IEA electronic annotation

Genes annotated directly (1):
- mocs3.L (molybdenum cofactor synthesis 3 L homeolog): enables, IEA

GO term: molybdopterin-synthase adenylyltransferase activity
Catalysis of the reaction: ATP [molybdopterin-synthase sulfur-carrier protein]-Gly-Gly = diphosphate [molybdopterin-synthase sulfur-carrier protein]-Gly-Gly-AMP.
Identifier: GO:0061605
Parent terms: is a adenylyltransferase activity
